# GO0008219 cell death

Organism: Homo sapiens
Source: miEAA, miRWalk GO mature

microRNAs (150):
- hsa-let-7a-5p
- hsa-let-7b-5p
- hsa-let-7c-5p
- hsa-let-7d
- hsa-let-7f-5p
- hsa-let-7g
- hsa-let-7i
- hsa-miR-1-3p
- hsa-miR-100-5p
- hsa-miR-101-3p
- hsa-miR-103a-3p
- hsa-miR-106a-5p
- hsa-miR-106b-5p
- hsa-miR-10a-5p
- hsa-miR-122-5p
- hsa-miR-1224-5p
- hsa-miR-1226-3p
- hsa-miR-1226-5p
- hsa-miR-1229-3p
- hsa-miR-124-3p
- hsa-miR-125a-3p
- hsa-miR-125a-5p
- hsa-miR-125b-5p
- hsa-miR-1260b
- hsa-miR-128-3p
- hsa-miR-1296-5p
- hsa-miR-1301-3p
- hsa-miR-130a-3p
- hsa-miR-130b-3p
- hsa-miR-132-3p
- hsa-miR-133a-3p
- hsa-miR-136-5p
- hsa-miR-141-3p
- hsa-miR-142-3p
- hsa-miR-143-3p
- hsa-miR-145-5p
- hsa-miR-146a-5p
- hsa-miR-148a-3p
- hsa-miR-148b-3p
- hsa-miR-149-5p
- hsa-miR-151a-5p
- hsa-miR-153-3p
- hsa-miR-155-5p
- hsa-miR-15a-5p
- hsa-miR-15b-5p
- hsa-miR-16-5p
- hsa-miR-17-3p
- hsa-miR-17-5p
- hsa-miR-181a-5p
- hsa-miR-181b-5p
- hsa-miR-181c-5p
- hsa-miR-181d-5p
- hsa-miR-182-5p
- hsa-miR-183-5p
- hsa-miR-185-5p
- hsa-miR-186-5p
- hsa-miR-18a-3p
- hsa-miR-18a-5p
- hsa-miR-18b-5p
- hsa-miR-191-5p
- hsa-miR-1914-5p
- hsa-miR-192-5p
- hsa-miR-193a-3p
- hsa-miR-193b-3p
- hsa-miR-195-5p
- hsa-miR-196a-5p
- hsa-miR-196b-5p
- hsa-miR-197-3p
- hsa-miR-199a-5p
- hsa-miR-19a-3p
- hsa-miR-19b-3p
- hsa-miR-200b-3p
- hsa-miR-200c-3p
- hsa-miR-204-5p
- hsa-miR-205-5p
- hsa-miR-20a-5p
- hsa-miR-21-5p
- hsa-miR-210-3p
- hsa-miR-215-5p
- hsa-miR-22-3p
- hsa-miR-221-3p
- hsa-miR-222-3p
- hsa-miR-23b-3p
- hsa-miR-24-2-5p
- hsa-miR-24-3p
- hsa-miR-25-3p
- hsa-miR-26b-5p
- hsa-miR-27a-3p
- hsa-miR-27b-3p
- hsa-miR-296-3p
- hsa-miR-296-5p
- hsa-miR-29a-3p
- hsa-miR-29b-3p
- hsa-miR-29c-3p
- hsa-miR-30a-5p
- hsa-miR-30c-5p
- hsa-miR-31-5p
- hsa-miR-32-5p
- hsa-miR-320a-3p
- hsa-miR-320c
- hsa-miR-324-5p
- hsa-miR-326
- hsa-miR-330-5p
- hsa-miR-331-3p
- hsa-miR-335-5p
- hsa-miR-339-5p
- hsa-miR-33a-5p
- hsa-miR-340-5p
- hsa-miR-342-3p
- hsa-miR-346
- hsa-miR-34a-5p
- hsa-miR-34b-3p
- hsa-miR-34b-5p
- hsa-miR-34c-5p
- hsa-miR-361-5p
- hsa-miR-365a-3p
- hsa-miR-375-3p
- hsa-miR-409-3p
- hsa-miR-421
- hsa-miR-423-3p
- hsa-miR-423-5p
- hsa-miR-424-5p
- hsa-miR-429
- hsa-miR-449a
- hsa-miR-451a
- hsa-miR-455-3p
- hsa-miR-484
- hsa-miR-488-5p
- hsa-miR-497-5p
- hsa-miR-503-5p
- hsa-miR-505-3p
- hsa-miR-590-3p
- hsa-miR-615-3p
- hsa-miR-630
- hsa-miR-633
- hsa-miR-652-3p
- hsa-miR-664a-3p
- hsa-miR-7-5p
- hsa-miR-744-5p
- hsa-miR-769-3p
- hsa-miR-877-3p
- hsa-miR-877-5p
- hsa-miR-9-5p
- hsa-miR-92a-3p
- hsa-miR-92b-3p
- hsa-miR-93-3p
- hsa-miR-93-5p
- hsa-miR-96-5p
- hsa-miR-98-5p
- hsa-miR-99a-5p
